abnormal retina vasculature morphology
Rattus norvegicus, Rat Genome Database, Mammalian Phenotype annotations

any anomaly of the structure or arrangement of blood vessels supplying the retina

Identifier: MP:0002792
Synonyms: abnormal retinal vasculature morphology
Parent terms: is a abnormal retina morphology; is a abnormal eye vasculature morphology
Child terms with annotated genes: abnormal retina blood vessel morphology (2); abnormal retina blood vessel pattern (2)

Genes whose perturbation gives this phenotype (2):
- Kdr (kinase insert domain receptor): PMID:15951738
- Cryba1 (crystallin, beta A1): PMID:17931883

Further genes annotated to more specific terms (3):
- Gla (galactosidase, alpha)
- Lrp5 (LDL receptor related protein 5)
- Pde6b (phosphodiesterase 6B)
